Gene set: PMC5655592 F3
Species: Homo sapiens
Database: Enrichr library PFOCR Pathways 2023
Study: PMC5655592
Set type: genes read from a pathway figure of a published paper
Resource: https://pfocr.wikipathways.org/

Genes (14):
- ALB (albumin)
- CALR (calreticulin)
- CD4 (CD4 molecule)
- CDC42 (cell division cycle 42)
- PDIA3 (protein disulfide isomerase family A member 3)
- PSMA3 (proteasome 20S subunit alpha 3)
- PSMA4 (proteasome 20S subunit alpha 4)
- PSMB1 (proteasome 20S subunit beta 1)
- PSMB10 (proteasome 20S subunit beta 10)
- PSMB2 (proteasome 20S subunit beta 2)
- PSMB3 (proteasome 20S subunit beta 3)
- PSME1 (proteasome activator subunit 1)
- TAP1 (transporter 1, ATP binding cassette subfamily B member)
- TAP2 (transporter 2, ATP binding cassette subfamily B member)
